Organism: Sus scrofa
Source: Gene Ontology annotations
Aspect: cellular component
Evidence codes: IEA electronic annotation

Genes annotated directly (1):
- SERPINA5 (serpin family A member 5): part of, IEA

GO term: protein C inhibitor-plasma kallikrein complex
A heterodimeric protein complex that contains protein C inhibitor (SERPINA5) and plasma kallikrein (KLK1B); formation of the complex inhibits the serine protease activity of plasma kallikrein.
Identifier: GO:0036030
Synonyms: PCI-plasma kallikrein complex; plasma serine protease inhibitor-plasma kallikrein complex; protein C inhibitor-KLKB1 complex; serpin A5-plasma kallikrein complex; SERPINA5-plasma kallikrein complex
Parent terms: is a serine protease inhibitor complex
